Organism: Mus musculus
Source: miEAA, miRTarBase mature

microRNAs (33):
mmu-miR-10a-5p, mmu-miR-10b-5p, mmu-miR-1192, mmu-miR-1264-3p, mmu-miR-290a-5p, mmu-miR-292a-5p, mmu-miR-297a-5p, mmu-miR-3102-5p, mmu-miR-323-5p, mmu-miR-329-3p, mmu-miR-339-5p, mmu-miR-3572-3p, mmu-miR-362-3p, mmu-miR-369-3p, mmu-miR-374b-5p, mmu-miR-377-3p, mmu-miR-466b-3p, mmu-miR-466c-3p, mmu-miR-466f-3p, mmu-miR-466i-3p, mmu-miR-466l-3p, mmu-miR-466m-3p, mmu-miR-466o-3p, mmu-miR-466p-3p, mmu-miR-466q,
mmu-miR-494-3p, mmu-miR-495-3p, mmu-miR-5101, mmu-miR-665-3p, mmu-miR-669h-5p, mmu-miR-706, mmu-miR-7a-5p, mmu-miR-7b-5p

microRNA set: Gmeb1
